# pik3r1

Organism: Homo sapiens
Source: Harmonizome dataset GeneRIF Biological Term Annotations
Set type: biological term
Association: gene-biological term associations from literature-supported statements describing functions of genes
Measurement: association by literature curation

phosphoinositide-3-kinase, regulatory subunit 1 (alpha). Phosphatidylinositol 3-kinase phosphorylates the inositol ring of phosphatidylinositol at the 3-prime position. The enzyme comprises a 110 kD catalytic subunit and a regulatory subunit of either 85, 55, or 50 kD. This gene encodes the 85 kD regulatory subunit. Phosphatidylinositol 3-kinase plays an important role in the metabolic actions of insulin, and a mutation in this gene has been associated with insulin resistance. Alternative splicing of this gene results in four transcript variants encoding different isoforms. [provided by RefSeq, Jun 2011] (NCBI Entrez Gene Database, 5295)

Genes (11):
AKT1, AKT3, GNAQ, IGF1, IGF1R, MIR486-1, PIK3CA, PIK3R1, PIK3R2, PTEN, PTGS2
